# MLKL

Organism: Homo sapiens
Source: Harmonizome dataset Pathway Commons Protein-Protein Interactions
Set type: interacting protein
Association: protein-protein associations from low-throughput or high-throughput protein-protein interaction data
Measurement: association by data aggregation

mixed lineage kinase domain-like.  (NCBI Entrez Gene Database, 197259)

Genes (537):
PLRG1, FASN, PSMC3, BCL7C, SRSF1, DDX5, ARFGEF2, HELLS, EIF4A3, MAP2K7, PRKAG1, SRP68, EXOSC6, RUVBL1, ILF2, SYMPK, RPS6KA4, EXOC2, PSMC4, RBBP5, HNRNPK, BUB1B, PNN, TOX4, GTF3C2,
DDX3X, SMCHD1, SMC4, HNRNPM, CSE1L, MVP, PUF60, NELFB, PURA, NCAPD2, PPP2R1B, SQSTM1, POLR2A, SMC1A, MYO15B, KPNB1, ARAP1, CHD3, RBM14, HSPA12A, AHNAK, TRAP1, EPPK1, GSPT1, EEF1A1,
RIOK1, CHD4, ZNF638, ACTB, FHOD1, XRN2, PDLIM7, INTS1, SNUPN, CPNE3, ENAH, RANGAP1, HNRNPH1, SRSF2, CHERP, THRAP3, PPP1CA, PGAM5, PWP1, AFG2B, PHGDH, TRUB1, RIF1, PITPNA, SPTAN1,
RING1, INTS3, HNRNPU, SMARCA5, AFG2A, ANAPC1, CTNNA1, TAF9, ADNP, TWF1, KHDRBS1, GATAD2B, FANCI, DDX19B, RPL36, RPL13, VIM, NUCLEOLIN, RBM15, THOC1, POGZ, GSDME, PSMD13, RPS25, MATR3,
PLEC, KPNA2, NSUN5, PABPC1, PSMC1, ARID1A, RUVBL2, HDAC2, SNRNP40, SF3B3, WDR5, CCNB1, DDX1, FUBP1, EFTUD2, EIF2S1, MORF4L2, XPO6, HBS1L, CDK1, NSF, NDC80, EIF3H, RAD18, PRKDC,
CCNT1, SF3B4, UBC, SNRNP200, TUBA3E, SMARCC1, ILF3, HDLBP, UNC45A, RAD50, NUP155, SRSF6, GTF3C3, EIF3E, EPS8L2, DCTN1, PTBP1, TLN1, CCT8, TUBB, PSMD2, NBN, RBBP7, NR2F6, CDC73,
RNF2, HNRNPA2B1, ANLN, PAXIP1, NUF2, COPS6, DEPDC7, ACTL6A, DIDO1, DYNC1H1, HNRNPA3, COPS3, METTL13, TRIP13, XRCC6, RBMX, SMC2, CNOT1, SHOC2, PCBP2, EXOC7, EIF2S2, HIP1R, PSMD11, AP3B1,
IQGAP1, GTF2I, SRRM1, SMARCB1, PAK4, MSH6, HNRNPA1, SRSF3, DOCK1, DHX15, SMARCD1, PICALM, TUBA4A, GULP1, EXOC5, PSMC2, RPS3, NUP153, HTATSF1, HSPD1, NOLC1, DDX21, ACIN1, NACC1, SCYL2,
UBA5, COPS5, MAD1L1, CSK, CDC16, NCAPG, USP39, CHD1L, BAZ1A, RPS6KB2, KIFBP, ABCF3, MYH9, TMPO, CCT5, SRSF7, TUBGCP3, IK, AP1B1, VASP, FIP1L1, DNM2, ATM, COPA, FEN1,
SUGT1, PDCD6IP, G3BP2, LUC7L2, OLA1, CPSF2, EIF5B, NCOR2, CUL1, CPSF1, MORF4L1, ATRX, WAPL, RFC5, PKP3, TUBB1, TBL1XR1, SMARCC2, SEC23B, EXOC3, RPL31, MED4, HNRNPF, DDX39A, HLTF,
CHD8, POLE, CTTN, PSMD1, SF3A3, KPNA1, TIAL1, UPF2, ARF5, NIPBL, POLD1, BZW2, GEMIN4, SNRPB2, NUP37, TAOK1, SEC31B, PELP1, TUBG1, HDAC1, PSMD12, IPO9, ANAPC11, ETV6, DDX19A,
RAE1, HNRNPAB, CCT6A, YTHDC2, RFC2, RPS14, PBX2, TTK, ETF1, FUS, PIK3R4, CCT3, SF3B1, BCAS2, SEPTIN7, RPL19, PSMD3, GTPBP4, WDR33, BUB1, RPL12, CDC27, ROCK2, APBB1IP, CPSF7,
RIPK3, DYNC1LI2, ORC3, ABCF1, TARDBP, RBM4, NELFCD, AURKB, INTS12, HNRNPC, NCOR1, PFKM, KIF21A, UBE2Q1, CPSF4, U2AF1, COPB2, RPS18, PABPN1, TRIP12, TAF12, DDX17, NIBAN2, ZNF326, PAK1,
RPLP0, SMARCA2, BABAM1, BUB3, SUPV3L1, ANXA7, ACTR2, KIF4A, DPF2, ACTR1A, CDK12, RFC3, ORC2, RCOR1, OXSR1, VPS33B, BRD8, RPS19, TRIM28, KTI12, VRK1, GTF3C1, HIRA, DHX8, MAP2K3,
DIAPH3, LDLRAP1, DDX23, PBRM1, CLP1, EHD1, DNAJA1, EIF4A1, UCHL5, DDX41, RANBP2, DNAJC13, EXOSC10, STAG1, SND1, MBD3, CAPG, SPTBN1, PRPF6, NDUFB7, SNRPD3, HNRNPR, PSMC6, DDX42, CDC5L,
LIMS1, DDX39B, ARF4, RBM39, POLR1C, DOCK2, API5, SEPTIN9, RPL23A, CHD7, USP48, DNM1L, RACGAP1, SRRM2, TUBB4B, RAD21, PARVB, EXOC1, IPO5, EEFSEC, CSTF3, RPL4, SMARCE1, GNA14, SHROOM3,
DRG1, NCAPH, HNRNPA0, TUBB3, UBE2M, U2SURP, PRPF19, THOC2, MLH1, DMAP1, MRE11, NUDC, YY1, HSP90B1, MSH2, GATAD2A, UBL4A, PARP4, LRRC47, PRPF8, CCT7, EHD4, MAP2K2, BCLAF1, RBM10,
YBX3, PUM2, NR2F2, TSG101, PARVA, SFPQ, SRSF5, COPB1, PRPF40A, LRRC40, SMN2, AURKA, SRSF11, CDK9, CKAP5, HSPA8, SRP72, MTA2, ARCN1, ARHGEF1, ATR, GTF3C4, WDR18, HSPA5, UPF1,
DHX9, THOC3, RBM45, BZW1, EXOC4, RBM17, SNW1, PPP2R1A, RPL7A, SNRNP70, LMNA, LRWD1, COPG1, SMC3, RPL8, PKN2, CCT2, TUFM, ILK, PLK1, CCT4, DSP, FERMT1, MAGED2, EIF3L,
HSP90AA1, BRIX1, UBE2N, HSPB1, EIF4G2, EIF2S3, RFC4, KIF2C, RALY, TCP1, SRP54, SEH1L, NONO, SETX, NR2C2, EIF3G, KMT2D, ARHGEF2, GCN1, PCF11, KIF11, SMARCAD1, DDX46, EIF3I, EBNA1BP2,
CAND1, NFIC, WIZ, INTS13, RPL3, COPG2, RIPK1, POLR2E, DCTN2, SRP19, MDN1, RPL22, DIAPH1, HSP90AB1, RTCB, PSMC5, SF3B2, SYNCRIP, FYTTD1, CDC23, TUBGCP2, KIF27, CDKN2AIP, KDM1A, U2AF2,
AQR, CHEK1, ELAVL1, CPSF3, PFKP, BTAF1, CAPZA1, HNRNPD, SART1, BLM, CDK3, SF3A1

Link: http://www.ncbi.nlm.nih.gov/gene/197259
